GO term: negative regulation of eosinophil degranulation
Species: Homo sapiens
Database: Gene Ontology annotations
Description: Any process that stops, prevents, or reduces the rate of eosinophil degranulation.
Identifier: GO:0043310
Synonyms: down regulation of eosinophil degranulation; down-regulation of eosinophil degranulation; downregulation of eosinophil degranulation; negative regulation of eosinophil granule exocytosis
Parent terms: is a negative regulation of myeloid leukocyte mediated immunity; is a negative regulation of leukocyte degranulation; is a regulation of eosinophil degranulation; is a negative regulation of immune response
Regulates: negatively regulates eosinophil degranulation
Aspect: biological process
Evidence codes: IEA electronic annotation; ISS sequence or structural similarity

Genes annotated directly (1):
- CCR2 (C-C motif chemokine receptor 2): involved in, ISS; IEA
